Organism: Homo sapiens
Source: Harmonizome dataset GO Biological Process Annotations 2023
Set type: biological process
Association: gene-biological process associations from curated gene annotations
Measurement: association by literature curation

Genes (150):
ADAM17, ALCAM, ANOS1, ARHGAP35, ARHGEF25, ARHGEF40, ARK2C, BDNF, BOC, CDK5R1, CHN1, CNTN1, CNTN2, CNTN4, CNTN5, CNTN6, CXCL12, CYFIP1, CYFIP2, DAG1, DCC, DPYSL5, DRAXIN, DSCAM, DSCAML1,
EFNA1, EFNA2, EFNA3, EFNA4, EFNA5, EFNB1, EFNB2, EFNB3, EMB, ENAH, EPHA10, EPHA3, EPHA4, EPHA5, EPHA6, EPHA7, EPHA8, EPHB1, EPHB2, EPHB3, EPHB6, FEZ1, FEZ2, FYN, GAP43,
GDNF, GLI2, IGSF9, KALRN, KIAA1755, KIF5A, KIF5B, KIF5C, KLF7, L1CAM, LGI1, LGR6, LHX1, LRTM1, LRTM2, LYPLA2, MYCBP2, MYPN, NCAM1, NELL1, NELL2, NEO1, NEXN, NFASC, NFIB,
NIBAN2, NOTCH1, NOTCH2, NOTCH3, NRCAM, NRXN1, NRXN3, NTN1, NTN3, OPHN1, OTX2, PALLD, PLA2G10, PLEKHG4, PLEKHG4B, PLXNA1, PLXNA2, PLXNA3, PLXNA4, PLXNB1, PLXNB2, PLXNB3, PLXNC1, PLXND1, POU4F2,
PRKCQ, PTK2, PTPRM, PTPRO, RAC1, RAC3, RELN, RET, ROBO2, ROBO3, ROBO4, RPS6KA5, RYK, SCN1B, SEMA3A, SEMA3B, SEMA3C, SEMA3D, SEMA3E, SEMA3F, SEMA3G, SEMA4A, SEMA4B, SEMA4C, SEMA4D,
SEMA4F, SEMA4G, SEMA5A, SEMA5B, SEMA6A, SEMA6B, SEMA6C, SEMA6D, SEMA7A, SHH, SIAH1, SLIT1, SLIT2, SMO, SOS1, TNR, TRIO, TUBB3, UNC5A, UNC5B, UNC5C, USP33, VASP, VEGFA, WNT5A

Gene list: axon guidance
The chemotaxis process that directs the migration of an axon growth cone to a specific target site in response to a combination of attractive and repulsive cues. (Gene Ontology, GO_0007411)
Link: http://amigo.geneontology.org/amigo/term/GO_0007411
